teeth hard tissue disease
Homo sapiens, Harmonizome dataset DISEASES Experimental Gene-Disease Association Evidence Scores

Set type: disease
Association: gene-disease associations by integrating evidence from experimental studies
Measurement: genetic association by data aggregation from genome-wide association and other genetic association studies

Genes (49):
- LYZL2 (lysozyme like 2)
- AJAP1 (adherens junctions associated protein 1)
- ABCG2 (ATP binding cassette subfamily G member 2 (JR blood group))
- RPS6KA2 (ribosomal protein S6 kinase A2)
- TRIB2 (tribbles pseudokinase 2)
- EDNRA (endothelin receptor type A)
- CDKN3 (cyclin dependent kinase inhibitor 3)
- ADAMTS3 (ADAM metallopeptidase with thrombospondin type 1 motif 3)
- EPHX2 (epoxide hydrolase 2)
- SPSB1 (splA/ryanodine receptor domain and SOCS box containing 1)
- ATXN7L1 (ataxin 7 like 1)
- WSB1 (WD repeat and SOCS box containing 1)
- PROM1 (prominin 1)
- ZNF98 (zinc finger protein 98)
- PLPPR5 (phospholipid phosphatase related 5)
- BOC (BOC cell adhesion associated, oncogene regulated)
- SIDT1 (SID1 transmembrane family member 1)
- LPAR3 (lysophosphatidic acid receptor 3)
- NT5DC1 (5'-nucleotidase domain containing 1)
- PHTF2 (putative homeodomain transcription factor 2)
- ABCB5 (ATP binding cassette subfamily B member 5)
- LZTS1 (leucine zipper tumor suppressor 1)
- ELF4 (E74 like ETS transcription factor 4)
- TNFRSF6B (TNF receptor superfamily member 6b)
- PCDH9 (protocadherin 9)
- SGK1 (serum/glucocorticoid regulated kinase 1)
- MMP16 (matrix metallopeptidase 16)
- NFASC (neurofascin)
- EXOC2 (exocyst complex component 2)
- DYM (dymeclin)
- CTNNA3 (catenin alpha 3)
- FZD1 (frizzled class receptor 1)
- ANKRD12 (ankyrin repeat domain 12)
- IL17D (interleukin 17D)
- ABRA (actin binding Rho activating protein)
- KRT8P11 (keratin 8 pseudogene 11)
- MAP3K7CL (MAP3K7 C-terminal like)
- WWOX (WW domain containing oxidoreductase)
- TGFBR2 (transforming growth factor beta receptor 2)
- SLC25A10 (solute carrier family 25 member 10)
- CHST9 (carbohydrate sulfotransferase 9)
- SCN9A (sodium voltage-gated channel alpha subunit 9)
- MYO16 (myosin XVI)
- ZNF804B (zinc finger protein 804B)
- APBB2 (amyloid beta precursor protein binding family B member 2)
- MPPED2 (metallophosphoesterase domain containing 2)
- MTMR4 (myotubularin related protein 4)
- ISL1 (ISL LIM homeobox 1)
- LIN7A (lin-7 cell polarity scaffold A)
